Organism: Mus musculus
Source: MSigDB 2026.2.Mm, Reactome pathways

Members (51):
Bco2, Akr1c13, Akr1b10, Lpl, Agrn, Vkorc1, Akr1c18, Bco1, Plb1, Apoa2, Vkorc1l1, Gpc6, Gpc1, Sdc3, Apom, Gpihbp1, Clps, Apoa4, Gpc4, Sdc1, Ttpa, Lrp2, Apoc2, Akr1c21, Akr1c20,
Apoe, Lrp8, Akr1c12, Lrp12, Ttr, Gpc5, Rbp1, Akr1cl, Ubiad1, Akr1c19, Rdh11, Rbp2, Lrat, Gpc2, Rbp4, Sdc2, Lrp10, Akr1c6, Lrp1, Gpc3, Apob, Sdc4, Akr1c14, Apoc2l, Apoa1,
Pnlip

Set: REACTOME_METABOLISM_OF_FAT_SOLUBLE_VITAMINS
Metabolism of fat-soluble vitamins
Exact source: R-MMU-6806667
